Organism: Canis lupus familiaris
Source: miRDB v6.0
Method: targets predicted by MirTarget, scored from 50 to 100; a score above 80 is most likely real

Predicted targets, score 80 to 90 (40):
ABCA1, ARL13B, BTBD10, C1H9orf85, C37H2orf69, CHD6, DCUN1D4, ELAVL2, ELF2, FAM193A, FNIP1, GAR1, GNPNAT1, GRAMD2B, HHEX, KCNMA1, KHDRBS1, KIFAP3, LEKR1, MRAP2, NDFIP2, NDUFAF4, NIPSNAP2, PICALM, POLR1F,
PPTC7, PRKAR2B, RHOBTB1, RHOD, RIMOC1, RRM2B, SLC16A12, SLC7A6, TAF9, UGGT1, UHRF2, WAS, ZBTB41, ZDHHC15, ZNF507

Predicted targets, score 90 to 100 (19):
ARF6, ASB7, CNR1, DLG1, DNAL1, FBXO40, IFRD1, LTAP1, METTL6, NAA30, NBEAL1, NOL4, PIK3C2A, PPWD1, RBM27, SYNCRIP, TIGD4, TSTD3, ZFAND5

Transcript models since retired from RefSeq, score 80 or more (102):
XM_005631161 XM_014110127 XM_014114060 XM_014121401 XM_005629360 XM_005620793 XM_014118801 XM_005637524 XM_014121404 XM_005640478 XM_014106795 XM_005624332 XM_014113436 XM_014118800 XM_014110209 XM_014114460 XM_005635073 XM_005625450 XM_845995 XM_005631787 XM_014117114 XM_014110206 XM_005631785 XM_005620211 XM_003640232
XM_005622295 XM_005625451 XM_014116467 XM_014110212 XM_005639340 XM_005628183 XM_005620209 XM_014115199 XM_014110913 XM_005626685 XM_535893 XM_014119771 XM_014108731 XM_014117688 XM_005641323 XM_014118799 XM_005631164 XM_014110126 XM_005620210 XM_014106518 XM_005630957 XM_005618908 XM_014119772 XM_005628184 XM_014120879
XM_014120880 XM_014112560 XM_014112562 XM_005637519 XM_005631168 XM_005639342 XM_014109538 XM_005624331 XM_005635070 XM_005626687 XM_545159 XM_014110208 XM_005639343 XM_005616949 XM_005631162 XM_005629356 XM_014113718 XM_014110210 XM_850887 XM_014107016 XM_005634607 XM_014109097 XM_014117797 XM_014110211 XM_014120096
XM_014110207 XM_005631165 XM_005629357 XM_005620323 XM_005639625 XM_005634606 XM_014121405 XM_005631782 XM_014121402 XM_005622916 XM_005624333 XM_003434086 XM_005618904 XM_014111116 XM_005626679 XM_005626614 XM_003434089 XM_540561 XM_005631784 XM_005631163 XM_005629465 XM_005626681 XM_003435501 XM_014110205 XM_014121403
XM_014113721 XM_005639624

microRNA: cfa-miR-8879
